Organism: Danio rerio
Source: Alliance of Genome Resources disease annotations
Evidence codes: IEA electronic annotation

Associated genes (1):
- herc2 (HECT and RLD domain containing E3 ubiquitin protein ligase 2): implicated via orthology, IEA based on HERC2 (Hsa)

Disease: autosomal recessive intellectual developmental disorder 38
An autosomal recessive intellectual developmental disorder that has material basis in homozygous mutation in the HERC2 gene on chromosome 15q13.
Identifier: DOID:0081203
Synonyms: developmental delay with autism spectrum disorder and gait instability; mental retardation, autosomal recessive 38; MRT38
Parent terms: is a autosomal recessive intellectual developmental disorder
